Relations of Homo sapiens DDX24 in curated interaction databases, through Pathway Commons

DDX24 interacts with ABCF1 (DIP) [PMID 26751641]; ABT1 (BioGRID) [PMID 33961781, 35864588]; ACTN4 (BioGRID) [PMID 35864588]; ADARB1 (BioGRID) [PMID 33961781]; AIMP1 (BioGRID) [PMID 35864588]; ALB (BioGRID) [PMID 35864588]; ALDOA (BioGRID) [PMID 35864588]; ALOX12B (BioGRID) [PMID 35864588]; ANOS1 (BioGRID) [PMID 33961781]; ANXA2 (BioGRID) [PMID 35864588]; ANXA5 (BioGRID) [PMID 35864588]; AP2A1 (DIP) [PMID 26751641]; AP2B1 (BioGRID) [PMID 35864588]; APBA2 (IntAct/BioGRID) [PMID 28514442]; ARF3 (BioGRID) [PMID 35864588]; ARF6 (BioGRID) [PMID 34079125]; ARG1 (BioGRID) [PMID 35864588]; ASPH (BioGRID) [PMID 35864588]; ASS1 (BioGRID) [PMID 35864588]; ATP2A1 (BioGRID) [PMID 34079125]; ATP5F1A (BioGRID) [PMID 35864588]; ATP6V0D1 (BioGRID) [PMID 35831314]; ATXN3 (BioGRID) [PMID 35864588]; AUH (BioGRID) [PMID 32877691]; AURKAIP1 (IntAct/BioGRID) [PMID 29568061].
DDX24 interacts with AURKB (IntAct/BioGRID) [PMID 29568061]; AZGP1 (BioGRID) [PMID 35864588]; BCAP31 (BioGRID) [PMID 35864588]; BCCIP (BioGRID) [PMID 26344197]; BCS1L (IntAct/BioGRID/HPRD) [PMID 16169070]; BET1 (IntAct/BioGRID) [PMID 29568061]; BIRC3 (BioGRID) [PMID 30948266]; BLMH (BioGRID) [PMID 35864588]; BRCA1 (BioGRID) [PMID 22990118]; BRD1 (BioGRID) [PMID 31753913]; BRD2 (BioGRID) [PMID 31753913]; BRD7 (BioGRID) [PMID 30940648]; BRD8 (BioGRID) [PMID 31753913]; BRIX1 (BioGRID) [PMID 26344197]; BRPF3 (BioGRID) [PMID 31753913]; C19orf53 (DIP) [PMID 26751641]; C9orf78 (BioGRID) [PMID 35241646]; CAND1 (IntAct/BioGRID) [PMID 21145461]; CAPRIN1 (BioGRID) [PMID 35864588]; CAPZB (BioGRID) [PMID 35864588]; CASP14 (BioGRID) [PMID 35864588]; CAT (BioGRID) [PMID 35864588]; CBX1 (IntAct/BioGRID) [PMID 26496610]; CBX6 (BioGRID) [PMID 33961781]; CCDC27 (BioGRID) [PMID 35864588].
DDX24 interacts with CCDC59 (BioGRID) [PMID 35864588]; CCND1 (BioGRID) [PMID 21654808]; CCNF (BioGRID) [PMID 33729478, 36114006]; CDK9 (BioGRID) [PMID 26209609]; CDSN (BioGRID) [PMID 35864588]; CENPA (BioGRID) [PMID 34079125]; CEP164 (IntAct/BioGRID) [PMID 26638075]; CEP250 (BioGRID) [PMID 23443559]; CFAP57 (BioGRID) [PMID 35864588]; CFD (BioGRID) [PMID 35864588]; CFL1 (BioGRID) [PMID 35864588]; CHD1 (DIP) [PMID 26751641]; CHD3 (BioGRID) [PMID 28977666]; CHD4 (BioGRID) [PMID 28977666, 32744500]; CHIA (BioGRID) [PMID 35864588]; CLSTN1 (BioGRID) [PMID 33961781]; CNBP (IntAct/BioGRID) [PMID 28514442, 33961781]; CNOT2 (IntAct/BioGRID) [PMID 26496610]; COIL (BioGRID) [PMID 34079125]; COPB2 (DIP) [PMID 26751641]; CORO1A (IntAct/BioGRID) [PMID 27173435]; CSNK2A1 (IntAct/BioGRID) [PMID 22113938, 32707033, 35271311]; CSNK2A2 (IntAct/BioGRID) [PMID 32707033, 35271311]; CSNK2B (BioGRID) [PMID 35271311]; CST6 (BioGRID) [PMID 35864588].
DDX24 interacts with CSTA (BioGRID) [PMID 35864588]; CTSD (BioGRID) [PMID 35864588]; CUL3 (IntAct/BioGRID) [PMID 21145461, 35563538]; DBN1 (BioGRID) [PMID 35864588]; DCD (BioGRID) [PMID 35864588]; DDRGK1 (BioGRID) [PMID 32807901]; DDX18 (BioGRID) [PMID 26344197]; DDX21 (BioGRID) [PMID 33961781, 35864588]; DDX23 (BioGRID) [PMID 34079125]; DDX27 (BioGRID) [PMID 26344197, 35864588]; DDX31 (BioGRID) [PMID 22939629]; DDX55 (BioGRID) [PMID 26344197]; DDX56 (BioGRID) [PMID 26344197]; DECR1 (BioGRID) [PMID 35864588]; DGCR8 (IntAct/BioGRID) [PMID 28514442, 33961781]; DHX9 (DIP) [PMID 26751641]; DIMT1 (BioGRID) [PMID 35864588]; DKC1 (BioGRID) [PMID 22939629]; DLST (BioGRID) [PMID 35864588]; DNAJC9 (BioGRID) [PMID 33957083]; DOT1L (BioGRID) [PMID 35850772]; DSC1 (BioGRID) [PMID 35864588]; DSG1 (BioGRID) [PMID 35864588]; DSG4 (BioGRID) [PMID 35864588]; DSP (BioGRID) [PMID 35864588].
DDX24 interacts with EBNA1BP2 (BioGRID) [PMID 26344197]; EFTUD2 (BioGRID) [PMID 28515276]; EIF2AK2 (IntAct/BioGRID) [PMID 32707033]; EIF2S1 (BioGRID) [PMID 35864588]; EIF3E (IntAct/BioGRID/HPRD) [PMID 16169070]; EIF4A2 (IntAct/BioGRID) [PMID 16169070, 35831314]; ELAVL1 (BioGRID) [PMID 35864588]; EMD (BioGRID) [PMID 34079125]; ENO1 (BioGRID) [PMID 35864588]; EP300 (BioGRID/HPRD) [PMID 16051665, 25867071]; EPHA1 (IntAct/BioGRID) [PMID 35384245]; ERGIC2 (BioGRID) [PMID 34079125]; ESPN (BioGRID) [PMID 35864588]; ESR2 (BioGRID) [PMID 29509190]; ETV3 (IntAct/BioGRID) [PMID 35140242]; EXOSC10 (BioGRID) [PMID 35864588]; EXOSC3 (BioGRID) [PMID 35864588]; FABP5 (BioGRID) [PMID 35864588]; FADD (IntAct/HPRD) [PMID 16169070]; FARP1 (HPRD) [PMID 16169070]; FASTKD5 (BioGRID) [PMID 32877691]; FAU (BioGRID) [PMID 35864588]; FBL (IntAct/BioGRID) [PMID 26344197, 29568061, 35864588]; FBXO32 (BioGRID) [PMID 33462405]; FBXW7 (BioGRID) [PMID 29346117].
DDX24 interacts with FGF17 (BioGRID) [PMID 33961781]; FGF8 (IntAct/BioGRID) [PMID 28514442, 33961781]; FGFBP1 (BioGRID) [PMID 33961781]; FLG (BioGRID) [PMID 35864588]; FLG2 (BioGRID) [PMID 35864588]; FOXA1 (BioGRID) [PMID 27926873]; FOXQ1 (IntAct/BioGRID) [PMID 25609649]; FTSJ3 (BioGRID) [PMID 26344197]; FZR1 (BioGRID) [PMID 33306668]; G3BP2 (IntAct/BioGRID) [PMID 19615732]; GABARAP (IntAct) [PMID 20562859]; GABARAPL2 (IntAct) [PMID 20562859]; GAPDH (BioGRID) [PMID 35864588]; GGCT (BioGRID) [PMID 35864588]; GGH (BioGRID) [PMID 35864588]; GIT1 (IntAct/BioGRID/HPRD) [PMID 16169070]; GLI4 (BioGRID) [PMID 33961781]; GLRA2 (IntAct/BioGRID) [PMID 21988832]; GNB2 (BioGRID) [PMID 35864588]; GNL3 (BioGRID) [PMID 26344197]; GPATCH4 (IntAct/BioGRID) [PMID 28514442, 33961781]; GRB10 (IntAct/BioGRID) [PMID 31980649]; GRB7 (BioGRID) [PMID 34718347]; GRSF1 (BioGRID) [PMID 32877691]; GRWD1 (BioGRID) [PMID 26344197].
DDX24 interacts with GTPBP4 (BioGRID) [PMID 26344197]; H1-1 (IntAct/BioGRID) [PMID 26186194, 28514442, 33961781]; H1-10 (BioGRID) [PMID 35864588]; H1-2 (BioGRID) [PMID 33961781, 35864588]; H1-4 (BioGRID) [PMID 33961781]; H1-5 (BioGRID) [PMID 35864588]; H2AB2 (BioGRID) [PMID 33961781]; H2AB3 (BioGRID) [PMID 33961781]; H2AC11 (BioGRID) [PMID 33961781]; H2AC13 (BioGRID) [PMID 33961781]; H2AC15 (BioGRID) [PMID 33961781]; H2AC16 (BioGRID) [PMID 33961781]; H2AC17 (BioGRID) [PMID 33961781]; H2AC4 (BioGRID) [PMID 27248496, 35864588]; H2AC8 (BioGRID) [PMID 27248496, 35864588]; H2BC3 (BioGRID) [PMID 27248496, 35864588]; H3C1 (IntAct/BioGRID) [PMID 29568061, 36089195]; H3C10 (IntAct/BioGRID) [PMID 29568061, 36089195]; H3C11 (IntAct/BioGRID) [PMID 29568061, 36089195]; H3C12 (IntAct/BioGRID) [PMID 29568061, 36089195]; H3C2 (IntAct/BioGRID) [PMID 29568061, 36089195]; H3C3 (IntAct/BioGRID) [PMID 29568061, 36089195]; H3C4 (IntAct/BioGRID) [PMID 29568061, 36089195]; H3C6 (IntAct/BioGRID) [PMID 29568061, 36089195]; H3C7 (IntAct/BioGRID) [PMID 29568061, 36089195].
DDX24 interacts with H3C8 (IntAct/BioGRID) [PMID 29568061, 36089195]; H4C1 (BioGRID) [PMID 27248496, 30804502, 35864588]; H4C11 (BioGRID) [PMID 27248496, 30804502, 35864588]; H4C12 (BioGRID) [PMID 27248496, 30804502, 35864588]; H4C13 (BioGRID) [PMID 27248496, 30804502, 35864588]; H4C14 (BioGRID) [PMID 27248496, 30804502, 35864588]; H4C15 (BioGRID) [PMID 27248496, 30804502, 35864588]; H4C16 (BioGRID) [PMID 27248496, 30804502, 35864588]; H4C2 (BioGRID) [PMID 27248496, 30804502, 35864588]; H4C3 (BioGRID) [PMID 27248496, 30804502, 35864588]; H4C4 (BioGRID) [PMID 27248496, 30804502, 35864588]; H4C5 (BioGRID) [PMID 27248496, 30804502, 35864588]; H4C6 (BioGRID) [PMID 27248496, 30804502, 35864588]; H4C8 (BioGRID) [PMID 27248496, 30804502, 35864588]; H4C9 (BioGRID) [PMID 27248496, 30804502, 35864588]; HABP4 (BioGRID) [PMID 28695742]; HECW2 (BioGRID) [PMID 24163370]; HMGN4 (BioGRID) [PMID 33961781]; HNRNPA1 (BioGRID) [PMID 35864588]; HNRNPA2B1 (BioGRID) [PMID 35864588]; HNRNPAB (BioGRID) [PMID 35864588]; HNRNPC (BioGRID) [PMID 35864588]; HNRNPCL2 (BioGRID) [PMID 33961781]; HNRNPD (BioGRID) [PMID 35864588]; HNRNPU (IntAct/BioGRID) [PMID 26496610, 35864588].
DDX24 interacts with HNRNPUL1 (BioGRID) [PMID 35864588]; HRNR (BioGRID) [PMID 35864588]; HSCB (IntAct/BioGRID) [PMID 28380382]; HSD17B12 (BioGRID) [PMID 35864588]; HSP90AA1 (BioGRID) [PMID 35864588]; HSP90AB1 (IntAct/BioGRID/HPRD) [PMID 16169070]; HSPA5 (IntAct/BioGRID/HPRD) [PMID 16169070, 35864588]; HSPA8 (BioGRID) [PMID 32687490, 35864588]; HSPB1 (BioGRID) [PMID 35864588]; HULC (BioGRID) [PMID 32572027]; IDO1 (IntAct/HPRD) [PMID 16169070]; IFI16 (IntAct/BioGRID) [PMID 25665578, 25693804, 31665637]; IFT57 (IntAct/BioGRID) [PMID 27173435]; IGLC2 (BioGRID) [PMID 35864588]; IL17B (BioGRID) [PMID 33961781]; INO80 (BioGRID) [PMID 22939629]; INTS6 (BioGRID) [PMID 26344197]; ITGB3BP (IntAct/BioGRID/HPRD) [PMID 16169070]; JUN (IntAct) [PMID 25609649]; JUP (BioGRID) [PMID 35864588]; KCTD2 (BioGRID) [PMID 35864588]; KCTD5 (BioGRID) [PMID 35864588]; KDM1A (IntAct/DIP) [PMID 26751641]; KDM4A (BioGRID) [PMID 35864588]; KIF14 (BioGRID) [PMID 31586073].
DDX24 interacts with KIF2A (DIP) [PMID 26751641]; KLF12 (IntAct/BioGRID) [PMID 35140242]; KLF15 (IntAct/BioGRID) [PMID 35140242]; KLF16 (IntAct/BioGRID) [PMID 35140242]; KLF5 (IntAct/BioGRID) [PMID 35140242]; KLF6 (IntAct/BioGRID) [PMID 35140242]; KLF8 (IntAct/BioGRID) [PMID 35140242]; KLF9 (IntAct/BioGRID) [PMID 35140242]; KMT2E (BioGRID) [PMID 26678539]; KNOP1 (IntAct/BioGRID) [PMID 28514442]; KPRP (BioGRID) [PMID 35864588]; KRAS (BioGRID) [PMID 27684187]; KRR1 (BioGRID) [PMID 24981860, 26344197, 33961781]; KRT1 (BioGRID) [PMID 35864588]; KRT10 (BioGRID) [PMID 35864588]; KRT13 (BioGRID) [PMID 35864588]; KRT14 (BioGRID) [PMID 35864588]; KRT16 (BioGRID) [PMID 35864588]; KRT17 (BioGRID) [PMID 35864588]; KRT2 (BioGRID) [PMID 35864588]; KRT31 (BioGRID) [PMID 35864588]; KRT32 (BioGRID) [PMID 35864588]; KRT33A (BioGRID) [PMID 35864588]; KRT33B (BioGRID) [PMID 35864588]; KRT34 (BioGRID) [PMID 35864588].
DDX24 interacts with KRT35 (BioGRID) [PMID 35864588]; KRT38 (BioGRID) [PMID 35864588]; KRT39 (BioGRID) [PMID 35864588]; KRT40 (BioGRID) [PMID 35864588]; KRT5 (BioGRID) [PMID 35864588]; KRT7 (BioGRID) [PMID 35864588]; KRT74 (BioGRID) [PMID 35864588]; KRT75 (BioGRID) [PMID 35864588]; KRT77 (BioGRID) [PMID 35864588]; KRT78 (BioGRID) [PMID 35864588]; KRT8 (BioGRID) [PMID 35864588]; KRT80 (BioGRID) [PMID 35864588]; KRT82 (BioGRID) [PMID 35864588]; KRT83 (BioGRID) [PMID 35864588]; KRT84 (BioGRID) [PMID 35864588]; KRT85 (BioGRID) [PMID 35864588]; KRT9 (BioGRID) [PMID 35864588]; KRTAP11-1 (BioGRID) [PMID 35864588]; KRTAP2-2 (BioGRID) [PMID 35864588]; KRTAP3-1 (BioGRID) [PMID 35864588]; KRTAP3-3 (BioGRID) [PMID 35864588]; KRTAP5-3 (BioGRID) [PMID 35864588]; KRTAP9-3 (BioGRID) [PMID 35864588]; LAMTOR1 (BioGRID) [PMID 34079125]; LARP7 (BioGRID) [PMID 33961781].
DDX24 interacts with LCN1 (BioGRID) [PMID 35864588]; LHX1 (IntAct/BioGRID) [PMID 35140242]; LHX2 (IntAct/BioGRID) [PMID 35140242]; LIMA1 (BioGRID) [PMID 35864588]; LIN28A (IntAct/BioGRID) [PMID 33961781, 34816099]; LIN28B (BioGRID) [PMID 33961781]; LMNA (BioGRID) [PMID 24623722]; LRRC59 (BioGRID) [PMID 35864588]; LTF (BioGRID) [PMID 35864588]; LYAR (BioGRID) [PMID 33961781]; LYZ (BioGRID) [PMID 35864588]; MACROH2A2 (IntAct/BioGRID) [PMID 28514442, 33961781]; MAFB (BioGRID) [PMID 31822558]; MAGEA9 (BioGRID) [PMID 33961781]; MAGEA9B (BioGRID) [PMID 33961781]; MAGEB2 (BioGRID) [PMID 33961781]; MAK16 (IntAct/BioGRID) [PMID 28514442, 33961781]; MAP1LC3B (IntAct) [PMID 20562859]; MAP2K3 (BioGRID) [PMID 27684187]; MAST1 (IntAct/BioGRID) [PMID 32707033]; MCM3 (BioGRID) [PMID 35864588]; MDH2 (BioGRID) [PMID 35864588]; MDM2 (BioGRID) [PMID 24980433]; MECOM (BioGRID) [PMID 30462309]; MECP2 (IntAct/BioGRID) [PMID 28514442, 33961781].
DDX24 interacts with MEN1 (BioGRID) [PMID 35850772]; MGMT (BioGRID) [PMID 16226712]; MKI67 (IntAct/BioGRID) [PMID 26949251]; MKRN1 (BioGRID) [PMID 32460013]; MKS1 (IntAct/BioGRID/HPRD) [PMID 16169070]; MNDA (IntAct/BioGRID) [PMID 25665578]; MOB3C (BioGRID) [PMID 37536630]; MOV10 (BioGRID) [PMID 22658674]; MRPL4 (IntAct/HPRD) [PMID 16169070]; MRTO4 (BioGRID) [PMID 26344197]; MTDH (IntAct/BioGRID) [PMID 34591612]; MTHFD1 (DIP) [PMID 26751641]; MYBBP1A (BioGRID) [PMID 33961781]; MYC (IntAct/BioGRID) [PMID 17353931, 21150319, 29467282, 30415952, 35013218, 36424410]; MYCN (BioGRID) [PMID 35013218]; MYH9 (BioGRID) [PMID 35864588]; MYO1B (BioGRID) [PMID 35864588]; NACA (BioGRID) [PMID 35864588]; NANOG (BioGRID) [PMID 26687479]; NAP1L2 (BioGRID) [PMID 33961781]; NCCRP1 (BioGRID) [PMID 35864588]; NCL (BioGRID) [PMID 24980433, 35864588]; NEIL1 (BioGRID) [PMID 33961781]; NHLH1 (IntAct/BioGRID) [PMID 35140242]; NIFK (IntAct/BioGRID) [PMID 26186194, 26344197, 28514442, 33961781, 34079125, 35864588].
DDX24 interacts with NIP7 (BioGRID) [PMID 24980433, 26344197]; NIPSNAP2 (DIP) [PMID 26751641]; NLE1 (BioGRID) [PMID 37689310]; NOC2L (BioGRID) [PMID 26344197]; NOC3L (BioGRID) [PMID 26344197]; NOL12 (BioGRID) [PMID 26186194]; NOL6 (BioGRID) [PMID 26344197]; NOM1 (BioGRID) [PMID 35864588]; NOP14 (BioGRID) [PMID 35864588]; NOP2 (BioGRID) [PMID 26344197, 35864588]; NOP56 (IntAct/BioGRID) [PMID 26344197, 26496610, 34079125]; NOP58 (BioGRID) [PMID 26344197]; NPM1 (IntAct/BioGRID) [PMID 26186194, 26496610, 28514442, 33961781, 35864588]; NPM3 (BioGRID) [PMID 33961781]; NR2C2 (BioGRID) [PMID 30463901]; NRXN2 (IntAct/HPRD) [PMID 16169070]; NSA2 (BioGRID) [PMID 26344197]; NTRK1 (BioGRID) [PMID 25921289]; NUP43 (BioGRID) [PMID 37689310]; NXF1 (BioGRID) [PMID 22658674]; OASL (IntAct/BioGRID) [PMID 30833792, 33961781]; OCIAD1 (BioGRID) [PMID 32877691]; OGDH (BioGRID) [PMID 35864588]; ORM1 (BioGRID) [PMID 35864588]; OTUB1 (BioGRID) [PMID 18954305].
DDX24 interacts with OTUD6B (BioGRID) [PMID 35864588]; OXGR1 (BioGRID) [PMID 35864588]; PAFAH1B3 (IntAct/BioGRID/HPRD) [PMID 16169070]; PCBP1 (BioGRID) [PMID 27684187]; PCBP2 (BioGRID) [PMID 35864588]; PDPK1 (IntAct/BioGRID) [PMID 31980649]; PDZD2 (BioGRID) [PMID 26499835]; PES1 (BioGRID) [PMID 26344197]; PGAM5 (BioGRID) [PMID 35864588]; PHB1 (BioGRID) [PMID 35864588]; PHB2 (BioGRID) [PMID 35864588]; PIN1 (IntAct/BioGRID/HPRD) [PMID 16169070]; PIP (BioGRID) [PMID 35864588]; PKM (BioGRID) [PMID 35864588]; PKP1 (BioGRID) [PMID 35864588]; PKP3 (BioGRID) [PMID 35864588]; PLCB4 (DIP) [PMID 26751641]; PLEKHA4 (BioGRID) [PMID 31091453]; PNMA8A (BioGRID) [PMID 33961781]; POF1B (BioGRID) [PMID 35864588]; POLA2 (IntAct/BioGRID) [PMID 16169070]; POLR1C (BioGRID) [PMID 22939629]; POLR1G (BioGRID) [PMID 34079125]; POTEJ (BioGRID) [PMID 35831314]; POU5F1 (BioGRID) [PMID 26687479].
DDX24 interacts with PPAN (IntAct/BioGRID) [PMID 28514442, 33961781]; PPIB (BioGRID) [PMID 35864588]; PPP1CB (BioGRID) [PMID 35864588]; PPP1CC (BioGRID) [PMID 35864588]; PRDX1 (DIP/BioGRID) [PMID 26751641, 35864588]; PRF1 (IntAct/HPRD) [PMID 16169070]; PRKN (BioGRID) [PMID 35509820]; PRKRA (BioGRID) [PMID 33961781, 35864588]; PRR11 (IntAct/BioGRID) [PMID 26186194, 28514442, 33961781]; PRSS1 (BioGRID) [PMID 35864588]; PSKH1 (IntAct/BioGRID) [PMID 32707033]; PSMA3 (BioGRID) [PMID 35864588]; PSMA4 (BioGRID) [PMID 35864588]; PSMA8 (BioGRID) [PMID 35864588]; PSMB5 (BioGRID) [PMID 35864588]; PSMB6 (BioGRID) [PMID 35864588]; PSMD14 (BioGRID) [PMID 30745168, 35864588]; PTBP3 (BioGRID) [PMID 33961781]; PTEN (BioGRID) [PMID 31685992]; PTK2 (IntAct/BioGRID) [PMID 32707033]; PTPN23 (IntAct/HPRD) [PMID 16169070]; PUM3 (BioGRID) [PMID 26344197]; PURB (BioGRID) [PMID 35864588]; PURG (BioGRID) [PMID 33961781]; PWP1 (BioGRID) [PMID 26344197].
DDX24 interacts with RAB5A (IntAct/BioGRID) [PMID 29568061]; RAB6B (BioGRID) [PMID 35864588]; RACK1 (BioGRID) [PMID 35864588]; RAE1 (IntAct/HPRD) [PMID 16169070]; RARA (BioGRID) [PMID 26186194, 26496610, 28514442, 33961781, 35864588]; RBBP6 (BioGRID) [PMID 26344197]; RBM19 (BioGRID) [PMID 33961781]; RBM28 (BioGRID) [PMID 33961781]; RBM39 (BioGRID) [PMID 28302793]; RBM4 (IntAct/BioGRID) [PMID 28514442, 33961781]; RBM4B (BioGRID) [PMID 33961781]; RBPJ (IntAct/BioGRID) [PMID 25609649]; RC3H1 (BioGRID) [PMID 30209976]; RC3H2 (BioGRID) [PMID 30209976]; RECQL4 (BioGRID) [PMID 29229926]; REXO4 (BioGRID) [PMID 24981860, 33961781]; RFC4 (BioGRID) [PMID 35864588]; RHOB (BioGRID) [PMID 34079125]; RMDN3 (BioGRID) [PMID 32877691]; RNF113A (BioGRID) [PMID 35819319]; RNF151 (BioGRID) [PMID 33961781]; RNF2 (BioGRID) [PMID 24457600]; RNPS1 (IntAct) [PMID 17353931]; RPF2 (BioGRID) [PMID 26344197]; RPL10 (IntAct/BioGRID) [PMID 26496610, 33961781].
DDX24 interacts with RPL10A (BioGRID) [PMID 33961781]; RPL11 (BioGRID) [PMID 26344197, 33961781]; RPL13 (BioGRID) [PMID 33961781, 35864588]; RPL13A (BioGRID) [PMID 33961781]; RPL14 (IntAct/BioGRID) [PMID 26186194, 28514442, 33961781, 35864588]; RPL15 (BioGRID) [PMID 26344197, 33961781]; RPL17 (BioGRID) [PMID 33961781]; RPL18 (IntAct/BioGRID) [PMID 28514442, 33961781, 35864588]; RPL18A (IntAct/BioGRID) [PMID 28514442, 33961781]; RPL19 (BioGRID) [PMID 33961781, 35864588]; RPL22 (BioGRID) [PMID 33961781]; RPL23 (BioGRID) [PMID 35864588]; RPL23A (BioGRID) [PMID 33961781]; RPL23AP32 (BioGRID) [PMID 33961781]; RPL26L1 (BioGRID) [PMID 33961781]; RPL27A (BioGRID) [PMID 33961781]; RPL28 (BioGRID) [PMID 33961781]; RPL3 (BioGRID) [PMID 33961781]; RPL30 (IntAct/BioGRID) [PMID 28514442, 33961781]; RPL31 (BioGRID) [PMID 34079125, 35864588]; RPL35 (BioGRID) [PMID 33961781]; RPL36 (BioGRID) [PMID 33961781]; RPL36AL (BioGRID) [PMID 33961781]; RPL37A (IntAct/BioGRID) [PMID 28514442, 33961781]; RPL4 (BioGRID) [PMID 26344197, 33961781].
DDX24 interacts with RPL5 (BioGRID) [PMID 26344197, 35864588]; RPL6 (BioGRID) [PMID 26344197, 35864588]; RPL7 (BioGRID) [PMID 26344197, 35864588]; RPL7A (BioGRID) [PMID 33961781, 35864588]; RPL8 (BioGRID) [PMID 26186194, 33961781, 35864588]; RPLP0 (BioGRID) [PMID 26344197, 33961781, 35864588]; RPLP2 (BioGRID) [PMID 26344197]; RPP38 (BioGRID) [PMID 35864588]; RPS10 (BioGRID) [PMID 33961781]; RPS14 (IntAct/BioGRID) [PMID 28514442, 33961781]; RPS16 (BioGRID) [PMID 35864588]; RPS18 (BioGRID) [PMID 35864588]; RPS19 (BioGRID) [PMID 33961781, 35864588]; RPS2 (BioGRID) [PMID 33961781, 35864588]; RPS24 (BioGRID) [PMID 34079125]; RPS25 (BioGRID) [PMID 22939629, 35864588]; RPS3 (BioGRID) [PMID 35864588]; RPS3A (BioGRID) [PMID 35864588]; RPS4X (BioGRID) [PMID 26344197, 35864588]; RPS6 (IntAct/BioGRID) [PMID 29568061, 33961781, 34079125, 35864588]; RPS7 (BioGRID) [PMID 26344197]; RPS8 (BioGRID) [PMID 35864588]; RPS9 (BioGRID) [PMID 35864588]; RPSA (BioGRID) [PMID 35864588]; RPUSD3 (BioGRID) [PMID 35864588].
DDX24 interacts with RRP12 (BioGRID) [PMID 26344197]; RRP1B (IntAct) [PMID 20926688]; RRP8 (IntAct/BioGRID) [PMID 28514442, 33961781]; RSL1D1 (BioGRID) [PMID 33961781]; S100A14 (BioGRID) [PMID 35864588]; S100A3 (BioGRID) [PMID 35864588]; S100A7 (BioGRID) [PMID 35864588]; S100A8 (BioGRID) [PMID 35864588]; SART3 (IntAct/BioGRID) [PMID 28514442, 33961781]; SBSN (BioGRID) [PMID 35864588]; SCARNA22 (BioGRID) [PMID 22751105]; SDC2 (BioGRID) [PMID 33961781]; SERBP1 (BioGRID) [PMID 28695742]; SERPINA1 (BioGRID) [PMID 35864588]; SERPINB12 (BioGRID) [PMID 35864588]; SERPINB4 (BioGRID) [PMID 35864588]; SET (IntAct/BioGRID) [PMID 24981860]; SFN (BioGRID) [PMID 35864588]; SFPQ (DIP) [PMID 26751641]; SGTB (IntAct/BioGRID) [PMID 26496610]; SHMT2 (BioGRID) [PMID 22658674]; SIMC1 (BioGRID) [PMID 35864588]; SIRT7 (BioGRID) [PMID 22586326]; SKA3 (BioGRID) [PMID 33106477]; SLC25A1 (BioGRID) [PMID 35864588].
DDX24 interacts with SLC25A22 (BioGRID) [PMID 35864588]; SLC25A3 (BioGRID) [PMID 35864588]; SLC25A46 (BioGRID) [PMID 32877691]; SLC25A5 (BioGRID) [PMID 35864588]; SLC25A6 (BioGRID) [PMID 35864588]; SLX4 (IntAct) [PMID 19596235]; SMC2 (DIP) [PMID 26751641]; SMG1 (BioGRID) [PMID 35864588]; SNIP1 (BioGRID) [PMID 30404004]; SNRNP40 (BioGRID) [PMID 37689310]; SNRNP70 (BioGRID) [PMID 29802200]; SNRPA (BioGRID) [PMID 35864588]; SNRPA1 (BioGRID) [PMID 35864588]; SNU13 (BioGRID) [PMID 26344197]; SOX15 (IntAct/BioGRID) [PMID 35140242]; SOX17 (IntAct/BioGRID) [PMID 35140242]; SOX2 (IntAct/BioGRID) [PMID 35140242]; SP7 (IntAct/BioGRID) [PMID 35140242]; SPACA9 (IntAct/HPRD) [PMID 16169070]; SPANXN2 (BioGRID) [PMID 33961781]; SPRR1A (BioGRID) [PMID 35864588]; SPRR2E (BioGRID) [PMID 35864588]; SPRTN (BioGRID) [PMID 33567341]; SPTAN1 (IntAct/BioGRID/HPRD) [PMID 16169070]; SRP14 (BioGRID) [PMID 33961781].
DDX24 interacts with SRPK1 (IntAct/BioGRID) [PMID 32707033]; SRPK2 (IntAct/BioGRID) [PMID 32707033, 33961781]; SRPK3 (IntAct/BioGRID) [PMID 32707033, 33961781]; SRSF1 (BioGRID) [PMID 33961781]; SRSF3 (DIP) [PMID 26751641]; SRSF4 (BioGRID) [PMID 33961781]; SRSF5 (BioGRID) [PMID 33961781, 35864588]; SRSF6 (BioGRID) [PMID 33961781]; SSR1 (BioGRID) [PMID 35864588]; STAU1 (BioGRID) [PMID 29395067, 36232890]; SURF6 (BioGRID) [PMID 33961781]; SYK (IntAct/BioGRID) [PMID 32707033]; SYNCRIP (IntAct/BioGRID) [PMID 26496610]; TAF1 (BIND) [PMID 12808131]; TBL3 (BioGRID) [PMID 26344197]; TCEA1 (BioGRID) [PMID 35864588]; TERF1 (IntAct/BioGRID) [PMID 21044950]; TERF2 (IntAct/BioGRID) [PMID 21044950]; TERF2IP (IntAct/BioGRID) [PMID 21044950]; THAP3 (BioGRID) [PMID 33961781]; THAP7 (BioGRID) [PMID 26186194]; THOC5 (IntAct/BioGRID) [PMID 26496610]; TIGD6 (BioGRID) [PMID 35864588]; TIPARP (BioGRID) [PMID 35439318]; TLX2 (IntAct/BioGRID) [PMID 35140242].
DDX24 interacts with TLX3 (IntAct/BioGRID) [PMID 35140242]; TMA16 (BioGRID) [PMID 35864588]; TMEM9B (IntAct/HPRD) [PMID 16169070]; TOP1 (BioGRID) [PMID 35864588]; TP53 (BioGRID) [PMID 32807901]; TPI1 (IntAct/BioGRID/HPRD) [PMID 16169070, 35864588]; TPM1 (BioGRID) [PMID 35864588]; TPM2 (BioGRID) [PMID 35864588]; TPM3 (BioGRID) [PMID 35864588]; TPM4 (BioGRID) [PMID 35864588]; TRAP1 (BioGRID) [PMID 34079125]; TRDMT1 (IntAct/BioGRID/HPRD) [PMID 16169070]; TRIM25 (BioGRID) [PMID 29117863]; TRIM28 (BioGRID) [PMID 29955894]; TRIM44 (IntAct/BioGRID) [PMID 28514442, 33961781]; TRIM67 (BioGRID) [PMID 36215168]; TRIP4 (BioGRID) [PMID 27684187]; TSPYL1 (IntAct/BioGRID) [PMID 24981860, 28514442, 33961781]; TSPYL2 (IntAct/BioGRID) [PMID 24981860]; TSPYL5 (IntAct/BioGRID) [PMID 34591612]; TSPYL6 (IntAct/BioGRID) [PMID 24981860, 28514442, 33961781]; TSR2 (BioGRID) [PMID 26344197]; TWF1 (BioGRID) [PMID 35864588]; TXN (BioGRID) [PMID 35864588]; U2AF1 (BioGRID) [PMID 35864588].
DDX24 interacts with UBC (BioGRID) [PMID 35864588]; UBE2B (BioGRID) [PMID 35864588]; UBE2I (BioGRID) [PMID 15561718]; UFL1 (BioGRID) [PMID 32807901]; UHRF1 (BioGRID) [PMID 35864588]; USP39 (IntAct/BioGRID) [PMID 19615732]; USP53 (BioGRID) [PMID 35654790]; USP7 (BioGRID) [PMID 30367141, 30804394, 36243803]; UTY (BioGRID) [PMID 35864588]; VCP (BioGRID) [PMID 35864588]; VDAC1 (BioGRID) [PMID 35864588]; VDAC3 (IntAct/BioGRID/HPRD) [PMID 16169070]; VIM (BioGRID) [PMID 35864588]; VIRMA (BioGRID) [PMID 29507755]; VSIG8 (BioGRID) [PMID 35864588]; WDR12 (BioGRID) [PMID 26344197]; WDR46 (BioGRID) [PMID 28514442, 33961781]; WDR76 (BioGRID) [PMID 27248496]; XPC (IntAct) [PMID 34591642]; XRN1 (BioGRID) [PMID 26344197]; XRN2 (DIP) [PMID 26751641]; YBX2 (BioGRID) [PMID 33961781]; YWHAB (BioGRID) [PMID 35864588]; YWHAE (BioGRID) [PMID 35864588]; YWHAQ (BioGRID) [PMID 35864588].
DDX24 interacts with YWHAZ (BioGRID) [PMID 35864588]; ZBTB2 (BioGRID) [PMID 33301849]; ZBTB38 (BioGRID) [PMID 26186194, 29490077]; ZBTB47 (BioGRID) [PMID 33961781]; ZBTB48 (IntAct/BioGRID) [PMID 28514442, 33961781]; ZC3H10 (BioGRID) [PMID 33961781]; ZC3H18 (BioGRID) [PMID 29298432]; ZC3H3 (BioGRID) [PMID 26186194, 33961781]; ZC3HAV1 (IntAct/BioGRID) [PMID 28514442, 33961781, 35864588]; ZCCHC10 (BioGRID) [PMID 33961781]; ZDHHC5 (IntAct) [PMID 31402609]; ZMYND8 (IntAct/BioGRID) [PMID 26496610, 31753913]; ZNF2 (IntAct/BioGRID) [PMID 28514442]; ZNF330 (BioGRID) [PMID 34079125]; ZNF346 (BioGRID) [PMID 33961781]; ZNF467 (BioGRID) [PMID 33961781]; ZNF48 (BioGRID) [PMID 33961781]; ZNF512 (IntAct/BioGRID) [PMID 28514442, 33961781]; ZNF668 (BioGRID) [PMID 33961781]; ZNF687 (IntAct/BioGRID) [PMID 26496610]; ZNF692 (IntAct/BioGRID) [PMID 28514442, 33961781]; ZRANB1 (BioGRID) [PMID 35944360].